pupal brain
Drosophila melanogaster, Alliance of Genome Resources curated wild-type expression

Brain of the pupa.

Identifier: FBbt:00110194
Parent terms: is a brain; part of pupal central nervous system
Child terms with annotated genes: transient interhemispheric fibrous ring (1)

Genes expressed here (31):
- RabX1 (RabX1): (pupal stage P6, in situ reporter) PMID:22000105; (pupal stage P7, in situ reporter) PMID:22000105
- Rab26 (Rab26): (pupal stage P7, in situ reporter) PMID:22000105; (pupal stage P6, in situ reporter) PMID:22000105
- Rab10 (Rab10): (pupal stage P6, in situ reporter) PMID:22000105; (pupal stage P7, in situ reporter) PMID:22000105
- Rab14 (Rab14): (pupal stage P6, in situ reporter) PMID:22000105; (pupal stage P7, in situ reporter) PMID:22000105
- Rab35 (Rab35): (pupal stage P6, in situ reporter) PMID:22000105; (pupal stage P7, in situ reporter) PMID:22000105
- Rab3 (Rab3): (pupal stage P7, in situ reporter) PMID:22000105; (pupal stage P6, in situ reporter) PMID:22000105
- RabX4 (RabX4): (pupal stage P6, in situ reporter) PMID:22000105; (pupal stage P7, in situ reporter) PMID:22000105
- Rab30 (Rab30): (pupal stage P7, in situ reporter) PMID:22844416
- Rab7 (Rab7): (pupal stage P6, in situ reporter) PMID:22000105; (pupal stage P7, in situ reporter) PMID:22000105
- Rab5 (Rab5): (pupal stage P7, in situ reporter) PMID:22000105; (pupal stage P6, in situ reporter) PMID:22000105
- Rab2 (Rab2): (pupal stage P6, in situ reporter) PMID:22000105; (pupal stage P7, in situ reporter) PMID:22000105
- tap (target of Poxn): (pupal stage P6, in situ reporter) PMID:27385016
- Rab21 (Rab21): (pupal stage P7, in situ reporter) PMID:22000105; (pupal stage P6, in situ reporter) PMID:22000105
- sick (sickie): (pupal stage P7, immunohistochemistry) PMID:25411210
- Rab32 (Rab32): (pupal stage P7, in situ reporter) PMID:22000105; (pupal stage P6, in situ reporter) PMID:22000105
- Rab23 (Rab23): (pupal stage P6, in situ reporter) PMID:22000105; (pupal stage P7, in situ reporter) PMID:22000105
- Rab19 (Rab19): (pupal stage P7, in situ reporter) PMID:22000105; (pupal stage P6, in situ reporter) PMID:22000105
- Rab8 (Rab8): (pupal stage P7, in situ reporter) PMID:22000105; (pupal stage P6, in situ reporter) PMID:22000105
- drl (derailed): (pupal stage P6, in situ reporter) PMID:9767102
- Rab1 (Rab1): (pupal stage P6, in situ reporter) PMID:22000105; (pupal stage P7, in situ reporter) PMID:22000105
- dsx (doublesex): (pupal stage P6, in situ reporter) PMID:20305646; (pharate adult stage P8, in situ reporter) PMID:20305646
- Rab11 (Rab11): (pupal stage P7, in situ reporter) PMID:22000105; (pupal stage P6, in situ reporter) PMID:22000105
- Rab18 (Rab18): (pupal stage P6, in situ reporter) PMID:22000105; (pupal stage P7, in situ reporter) PMID:22000105
- RabX6 (RabX6): (pupal stage P7, in situ reporter) PMID:22844416; (pupal stage P6, in situ reporter) PMID:22844416
- Rab39 (Rab39): (pupal stage P7, in situ reporter) PMID:22000105; (pupal stage P6, in situ reporter) PMID:22000105
- plum (plum): (prepupal stage P3, in situ reporter) PMID:23664613
- Rab27 (Rab27): (pupal stage P7, in situ reporter) PMID:22000105; (pupal stage P6, in situ reporter) PMID:22000105
- fru (fruitless): (pupal stage P7, RNA in situ) PMID:10861565; (pupal stage P6, in situ reporter) PMID:15959468; 4 more
- Rab9 (Rab9): (pupal stage P6, in situ reporter) PMID:22000105; (pupal stage P7, in situ reporter) PMID:22000105
- Rab4 (Rab4): (pupal stage P6, in situ reporter) PMID:22000105; (pupal stage P7, in situ reporter) PMID:22000105
- Rab6 (Rab6): (pupal stage P6, in situ reporter) PMID:22000105; (pupal stage P7, in situ reporter) PMID:22000105
